Organism: Homo sapiens
Source: Rat Genome Database disease ontology annotations
Evidence codes: IAGP association of genotype and phenotype

Genes annotated directly (1):
- IL13 (interleukin 13): IAGP PMID:19220774

Further genes annotated to more specific terms (4):
EZH1 PSMC5 STXBP1 VPS13B

Disease: milk allergy
A food allergy that results in adverse immune reaction to one or more of the proteins in cow's milk and/or the milk of other animals, which are normally harmless to the non-allergic individual.
Identifier: DOID:4376
Synonyms: milk allergic reaction; milk allergies; Milk Hypersensitivities; milk hypersensitivity
Parent terms: is a food allergy
Child terms with annotated genes: cow milk allergy (4)
